Paranasal sinus hypoplasia
Homo sapiens, Human Phenotype Ontology gene annotations

Underdevelopment of the paranasal sinuses.

Identifier: HP:0006784
Synonyms: Decreased size of paranasal sinus; Decreased volume of paranasal sinus; Underdevelopment of paranasal sinus
Parent terms: is a Absent/hypoplastic paranasal sinuses

Genes with this phenotype in their diseases (2):
- AMER1 (APC membrane recruitment protein 1): osteopathia striata with cranial sclerosis (OMIM:300373)
- SMCHD1 (structural maintenance of chromosomes flexible hinge domain containing 1): arhinia, choanal atresia, and microphthalmia (OMIM:603457, 12/40)
